# PMC1193534__F1

Organism: Homo sapiens
Source: Harmonizome dataset PFOCR Pathway Figure Associations 2024
Set type: pathway
Association: protein-pathway associations extracted from figures in published literature
Measurement: association by literature curation

Comparative Genomics of Natural Killer Cell Receptor Gene Clusters (Pathway Figure Optical Character Recognition, )

Genes (14):
AKT1, CD4, DAG1, GRB2, ITPKB, KIR2DL1, KIR3DS1, LAT, LCP2, PTEN, PTPN6, SHC1, SRC, VAV1

Study: PMC1193534
Link: https://pfocr.wikipathways.org/figures/PMC1193534__F1.html
